Kinome_1153
Homo sapiens, DSigDB

Evidence: kinase inhibitor profiling, Roche panel

Targets (1):
- PRKX (protein kinase cAMP-dependent X-linked catalytic subunit): Ki 7.94328 nM
